hereditary sensory neuropathy type 1F
Xenopus tropicalis, Alliance of Genome Resources disease annotations

A hereditary sensory and autonomic neuropathy type 1 characterized by distal sensory impairment that appears during the second or third decade of life, resulting in painless ulceration of the feet with poor healing, which can progress to osteomyelitis, bone destruction, and amputation that has material basis in heterozygous mutation in the ATL3 gene on chromosome 11q13.

Identifier: DOID:0070154
Synonyms: hereditary sensory neuropathy type IF; HSN 1F; HSN1F; HSN IF
Parent terms: is a hereditary sensory and autonomic neuropathy type 1
Evidence codes: IEA electronic annotation

Associated genes (1):
- atl3 (atlastin GTPase 3): implicated via orthology, IEA based on ATL3 (Hsa)
